DEFERIPRONE
Homo sapiens, Probes & Drugs

Targets (13):
- DOHH (deoxyhypusine hydroxylase): biochemical pActivity 5.3
- FFP: biochemical pActivity 4.35
- PPO4: biochemical pActivity 4.52
- KDM2A (lysine demethylase 2A): biochemical pActivity 5.17
- KDM4A (lysine demethylase 4A): biochemical pActivity 5.48
- KDM2B (lysine demethylase 2B): biochemical pActivity 5.09
- KDM6A (lysine demethylase 6A): biochemical pActivity 5.38
- PPO2: biochemical pActivity 4.52
- PPO3: biochemical pActivity 4.52
- PPO1: biochemical pActivity 4.52
- KDM4E (lysine demethylase 4E): biochemical pActivity 5.07
- FBXO3 (F-box protein 3): biochemical pActivity 5.22
- KDM5C (lysine demethylase 5C): biochemical pActivity 5.25
